Organism: Homo sapiens
Source: DisGeNET, all sources
Class: Disease or Syndrome

Score 0.3 or more (3):
- GNAS (GNAS complex locus)
- ARMC5 (armadillo repeat containing 5)
- GCGR (glucagon receptor)

Score 0.1 to 0.3 (1):
POMC

Score below 0.1, mostly text-mined (42):
- PRKAR1A (protein kinase cAMP-dependent type I regulatory subunit alpha)
- AVP (arginine vasopressin)
- EDNRA (endothelin receptor type A)
- MC2R (melanocortin 2 receptor)
- PDE11A (phosphodiesterase 11A)
- ADRA1A (adrenoceptor alpha 1A)
- ADRA2A (adrenoceptor alpha 2A)
- ADRA2B (adrenoceptor alpha 2B)
- SERPINC1 (serpin family C member 1)
- BRS3 (bombesin receptor subtype 3)
- EPHA3 (EPH receptor A3)
- GABBR1 (gamma-aminobutyric acid type B receptor subunit 1)
- GAPDH (glyceraldehyde-3-phosphate dehydrogenase)
- GIP (gastric inhibitory polypeptide)
- GIPR (gastric inhibitory polypeptide receptor)
- GPR42 (G protein-coupled receptor 42)
- NR3C1 (nuclear receptor subfamily 3 group C member 1)
- HTR4 (5-hydroxytryptamine receptor 4)
- LHCGR (luteinizing hormone/choriogonadotropin receptor)
- MEN1 (menin 1)
- MLN (motilin)
- PRKACA (protein kinase cAMP-activated catalytic subunit alpha)
- SCG5 (secretogranin V)
- SSTR4 (somatostatin receptor 4)
- FZD4 (frizzled class receptor 4)
- CCN5 (cellular communication network factor 5)
- LPAR2 (lysophosphatidic acid receptor 2)
- CXCR6 (C-X-C motif chemokine receptor 6)
- CLASP2 (cytoplasmic linker associated protein 2)
- LPAR3 (lysophosphatidic acid receptor 3)
- SPINK4 (serine peptidase inhibitor Kazal type 4)
- ACKR3 (atypical chemokine receptor 3)
- LGR6 (leucine rich repeat containing G protein-coupled receptor 6)
- DOT1L (DOT1 like histone lysine methyltransferase)
- MRGPRX3 (MAS related GPR family member X3)
- MRGPRX4 (MAS related GPR family member X4)
- GPR151 (G protein-coupled receptor 151)
- OXER1 (oxoeicosanoid receptor 1)
- GPRC6A (G protein-coupled receptor class C group 6 member A)
- MRGPRX1 (MAS related GPR family member X1)
- VN1R17P (vomeronasal 1 receptor 17 pseudogene)
- GPR166P (G protein-coupled receptor 166, pseudogene)

Disease: Acth-Independent Macronodular Adrenal Hyperplasia
UMLS: C1857451
